Organism: Homo sapiens
Source: Gene Ontology annotations
Aspect: cellular component
Evidence codes: IEA electronic annotation

Genes annotated directly: is active in, IEA (4):
- EEA1
- SNX27 (sorting nexin 27)
- SNX6 (sorting nexin 6)
- VPS26B (VPS26 retromer complex component B)

Further genes annotated to more specific terms (1):
GRIPAP1

GO term: postsynaptic early endosome
An early endosome of the postsynapse. It acts as the major sorting station on the endocytic pathway, targeting neurotransmitter receptors for degregation or recycling.
Identifier: GO:0098842
Parent terms: is a early endosome; is a postsynaptic endosome
Child terms with annotated genes: postsynaptic early endosome membrane (1)
